Organism: Caenorhabditis elegans
Source: WormBase phenotype annotations

Genes whose perturbation gives this phenotype (1):
- let-363 (Target of rapamycin homolog): (RNAi) WBPaper00049105

Phenotype: tumor prolapse frequency decreased
Animals with a tumorous germline exhibit a decreased frequency of the presence of a tumor prolapse, a protrusion of tumor cells from the vulva, compared to control.
Identifier: WBPhenotype:0002396
Parent terms: is a exploded through vulva
